# cytochrome-c oxidase deficiency disease

Organism: Caenorhabditis elegans
Source: Alliance of Genome Resources disease annotations
Evidence codes: IEA electronic annotation

A mitochondrial metabolism disease that is characterized by deficiency of cytochrome c oxidase, myopathy, hepatomegaly, hypertrophic cardiomyopathy, lactic acidosis, and Leigh syndrome, and is caused by mutations related to oxidative phosphorylation.

Associated genes (8):
- C53A5.17 (tRNA (guanine(37)-N(1))-methyltransferase): implicated via orthology, IEA based on TRM5 (Sce)
- cox-10 (Protoheme IX farnesyltransferase, mitochondrial): implicated via orthology, IEA based on COX10 (Sce), Cox10 (Mmu)
- cox-18 (Cytochrome OXidase assembly protein): implicated via orthology, IEA based on COX18 (Hsa)
- cox-4 (Cytochrome c oxidase subunit 4): implicated via orthology, IEA based on COX4 (Dme)
- cox-5A (Cytochrome c oxidase subunit 5A, mitochondrial): implicated via orthology, IEA based on COX5A (Dme)
- cox-5B (COX5B-domain-containing protein): implicated via orthology, IEA based on COX5B (Dme)
- cox-6A (Cytochrome c oxidase subunit 6A, mitochondrial): implicated via orthology, IEA based on levy (Dme)
- sco-1 (Thioredoxin domain-containing protein): implicated via orthology, IEA based on SCO1 (Hsa), SCO2 (Hsa), Sco1 (Mmu), Sco2 (Mmu), Scox (Dme)

Further genes annotated to more specific terms (27):
- Y53F4B.14 (Protein PET100 homolog, mitochondrial;TPX2 domain-containing protein)
- lipt-1 (BPL/LPL catalytic domain-containing protein)
- lrpr-1 (Leucine Rich Pentatricopeptide Repeat homolog;RAP domain-containing protein)
- lpd-5 (NADH dehydrogenase)
- sft-1 (SURF1-like protein)
- taco-1 (Transcriptional regulatory protein)
- F17H10.1 (GPI inositol-deacylase)
- cox-6B (Cytochrome oxidase c subunit VIb)
- ndus-8 (putative NADH dehydrogenase)
- sod-3 (Superoxide dismutase)
- cox-15 (EOG090X04TT)
- mma-1 (Leucine-rich PPR motif-containing protein, mitochondrial)
- gas-1 (putative NADH dehydrogenase)
- rom-5 (rhomboid protease)
- nduf-2.2 (Complex I-49kD)
- coa-3 (Cytochrome c oxidase assembly factor 3)
- cox-16 (Cytochrome c oxidase assembly protein COX16 homolog, mitochondrial)
- atp-3 (Oligomycin sensitivity conferral protein)
- coa-5 (Cytochrome c oxidase assembly factor 5)
- ech-7 (putative enoyl-CoA hydratase, mitochondrial)
- ech-6 (putative enoyl-CoA hydratase, mitochondrial)
- sod-2 (Superoxide dismutase)
- sdha-2 (Succinate dehydrogenase)
- cox-11 (Cytochrome c oxidase assembly protein COX11, mitochondrial)
- mev-1 (Succinate dehydrogenase cytochrome b560 subunit, mitochondrial)
- sdha-1 (Succinate dehydrogenase)
- Y39B6A.34 (APOPT family protein Y39B6A.34, mitochondrial;COA8 family protein Y39B6A.34, mitochondrial)

Identifier: DOID:3762
Synonyms: complex IV deficiencies; complex IV deficiency; Cox Deficiencies; Cox Deficiency; cytochrome-c oxidase deficiencies; cytochrome-c oxidase deficiency
Parent terms: is a mitochondrial metabolism disease
Child terms with annotated genes: COX deficiency, infantile mitochondrial myopathy (3); mitochondrial complex IV deficiency nuclear type 23 (1); COX deficiency, benign infantile mitochondrial myopathy (12); Leigh disease (20)
